Organism: Homo sapiens
Source: ChEA3 tissue library, fibroblast
Content: genes co-expressed with the factor in samples of this tissue

Co-expressed genes (300):
STRN4, REXO1, KMT2B, FBXL19, SYMPK, ILF3, PRRC2A, CAPN15, HCFC1, NACC1, PTBP1, RABL6, PRR12, CLUH, DGKZ, PELP1, SMARCA4, SF1, BRSK1, MTA1, DCAF15, GATAD2A, GTPBP1, AP3D1, KHSRP,
KMT2D, SRRM2, SPINDOC, U2AF2, SRRT, SCRIB, INTS1, TCF3, GRK2, RAVER1, BAG6, LMTK3, GIGYF1, DLG4, PRRC2B, CHERP, SUGP2, ADGRL1, MARK2, SEMA4C, PLCG1, MAZ, GOLGA2P7, ATXN2L, CCAR2,
ACIN1, SNRNP200, ANO8, KDM5C, HTT, CELSR3, LLGL1, PHRF1, NEURL4, ATXN7L3, CNOT3, GLYR1, SYNGAP1, SCAF1, MGRN1, ZBTB12, TNPO2, TMEM259, PPP2R3B, FBRSL1, ATAD3B, GAK, ARHGAP39, LONP1, CLASRP,
HNRNPL, MED24, ZNF687, TRRAP, TRIM28, ZNF609, NDOR1, HNRNPUL1, CPSF7, SMARCD1, CARM1, HIRA, CAD, PBX2, DHX37, CACTIN, CAMSAP3, CIC, ARVCF, PITPNM1, AKAP8L, BAHD1, RNF44, LPCAT1, MTOR,
EIF4G1, TTLL12, FUS, CALM3, POLE, UPF1, POLD1, TELO2, VARS2, SRCAP, FSCN1, NBEAL2, EPN1, CEP170B, SACK1G, RHOT2, SBF1, PTPRF, CHTF18, SF3A2, CLN6, SIPA1L3, ARID1A, ZC3H18, GCN1,
MIDN, CHD4, KIF1A, ARHGAP33, NCOR2, ZNF598, SFPQ, CDC42BPB, DHX30, SF3A1, UBR4, CARMIL2, PRPF8, ERF, PPP6R1, EHMT2, SUPT5H, FAM171A2, HNRNPM, MDC1, SMG5, DDX11, EEF2, EXTL3, SIN3B,
SNRNP70, RECQL4, PCNX3, RPTOR, PLCB3, PAK4, SAMD4B, SPTBN2, PPRC1, TAOK2, NELFB, KLF16, CPSF1, CROCC, GTF3C1, SENP3, RNF220, DTX3, POLRMT, ZNF787, POLR2A, DENND4B, MYBBP1A, CSNK1D, LIMK1,
FAM131B, GSK3A, TONSL, EHMT1, DVL1, GNB1, INCENP, VARS1, TNK2, POLR1A, LRRC4B, DNM2, SLC25A29, CELF1, NHSL3, EDC4, MPRIP, KDM2A, BRD2, GRAMD1A, HERC2, MAP3K10, CACNG7, POM121C, TMEM94,
BCAR1, RANGAP1, SCAMP5, UBTF, DDX39B, JPH3, TCOF1, MAML1, ADCY1, MED22, CSNK1G2, ASPNAT, TAF1C, NPLOC4, ZNF512B, POM121, BCL9L, BRD1, HNRNPA3, ARFGAP1, EP300, WDR62, FOXK2, AFDN, CERK,
MYO9B, FBXO41, YBX1, GSE1, CTB-50L17.10, MED25, SAFB, ATXN1L, FANCA, ZMIZ2, NAV2, PLPPR3, WDR82, SREBF2, SCAP, URB1, DHX38, ZNF316, SLC4A2, YWHAG, GDI1, EPHA8, USP36, COL9A3, GGA3,
ZZEF1, KHDRBS1, HNRNPA0, UBA1, DIAPH1, NOTCH1, WDR90, ATAD3A, DNMT1, ANKRD52, MICAL3, KLHL17, PLCXD1, TACC3, TMEFF1, MMP15, PSMD3, REPIN1, SH2B1, ERCC2, PKN1, NSMF, SMCR8, SH3BP5L, RERE,
TBC1D10B, TEX14BP, TMEM201, HNRNPAB, MLLT6, SGTA, PDZD4, FGFR1, CMIP, PRKCSH, WIZ, SEC16A, PDPR, HECTD4, TCF20, CHD8, B4GALNT4, FKBP8, ARHGAP45, PRR36, H1-10, ATP13A2, BRSK2, ERBB2, GABBR1

Transcription factor: DOT1L (DOT1 like histone lysine methyltransferase)
